Absent testis
Homo sapiens, Human Phenotype Ontology gene annotations

Testis not palpable in the scrotum or inguinal canal.

Identifier: HP:0010469
Synonyms: Absence of palpable testicules; Absent testes; Aplasia of the testes
Parent terms: is a Aplasia/Hypoplasia of the testes

Genes with this phenotype in their diseases (26):
- BRCA1 (BRCA1 DNA repair associated): Fanconi anemia (ORPHA:84, occasional)
- BRCA2 (BRCA2 DNA repair associated): Fanconi anemia (ORPHA:84, occasional)
- BRIP1 (BRCA1 interacting DNA helicase 1): Fanconi anemia (ORPHA:84, occasional)
- DHX37 (DEAH-box helicase 37): Testicular regression syndrome (ORPHA:983, very frequent)
- ERCC4 (ERCC excision repair 4, endonuclease catalytic subunit): Fanconi anemia (ORPHA:84, occasional)
- FAAP100 (FA core complex associated protein 100): Fanconi anemia (ORPHA:84, occasional)
- FANCA (FA complementation group A): Fanconi anemia (ORPHA:84, occasional)
- FANCB (FA complementation group B): Fanconi anemia (ORPHA:84, occasional)
- FANCC (FA complementation group C): Fanconi anemia (ORPHA:84, occasional)
- FANCD2 (FA complementation group D2): Fanconi anemia (ORPHA:84, occasional)
- FANCE (FA complementation group E): Fanconi anemia (ORPHA:84, occasional)
- FANCF (FA complementation group F): Fanconi anemia (ORPHA:84, occasional)
- FANCG (FA complementation group G): Fanconi anemia (ORPHA:84, occasional)
- FANCI (FA complementation group I): Fanconi anemia (ORPHA:84, occasional)
- FANCL (FA complementation group L): Fanconi anemia (ORPHA:84, occasional)
- FANCM (FA complementation group M): Fanconi anemia (ORPHA:84, occasional)
- GDF6 (growth differentiation factor 6): isolated microphthalmia 4 (OMIM:613094)
- MAD2L2 (mitotic arrest deficient 2 like 2): Fanconi anemia (ORPHA:84, occasional)
- PALB2 (partner and localizer of BRCA2): Fanconi anemia (ORPHA:84, occasional)
- RAD51 (RAD51 recombinase): Fanconi anemia (ORPHA:84, occasional)
- RAD51C (RAD51 paralog C): Fanconi anemia (ORPHA:84, occasional)
- RFWD3 (ring finger and WD repeat domain 3): Fanconi anemia (ORPHA:84, occasional)
- SLX4 (SLX4 structure-specific endonuclease subunit): Fanconi anemia (ORPHA:84, occasional)
- TCTN3 (tectonic family member 3): Orofaciodigital syndrome type 4 (ORPHA:2753, very frequent)
- UBE2T (ubiquitin conjugating enzyme E2 T): Fanconi anemia (ORPHA:84, occasional)
- XRCC2 (X-ray repair cross complementing 2): Fanconi anemia (ORPHA:84, occasional)
